# 16397240-Table1e

Organism: Homo sapiens
Source: Harmonizome dataset GeneSigDB Published Gene Signatures
Set type: PubMedID
Association: gene-PubMedID associations by PubMedID of publication reporting gene signature
Measurement: association by data aggregation

Genes (48):
AXIN1, BCL2, BIRC5, CD44, CDH1, CDKN1A, CDKN1B, CTNNB1, CXCL16, DLX4, DPYD, EGFR, ERBB2, GMNN, GPRASP3, HSF1, IGF2R, L1CAM, LOX, MICA, MKI67, MLH1, MMP1, MSH2, MSH6,
MYC, PCNA, PLAU, PTEN, PTGER2, PTGS2, PTP4A3, RAC1, RUNX3, SERPINB2, SFRP1, SMAD4, SNAI1, SNAI2, TGFB1, TGFBI, TGFBR1, TGFBR2, TP53, TYMS, WNT1, XRCC5, ZNF217

Study: PMID:16397240
Link: http://genesigdb.org/genesigdb/signaturedetail.jsp?signatureId=16397240-Table1e
